Gene set: GOBP_ATTACHMENT_OF_SPINDLE_MICROTUBULES_TO_KINETOCHORE
Species: Mus musculus
Database: MSigDB 2026.2.Mm, GO biological process
Description: attachment of spindle microtubules to kinetochore
Exact source: GO:0008608

Members (55):
Knl1, Mis12, Ect2, Knstrn, Abraxas1, Eml4, Cenpe, Kif2c, Bub3, Rcc2, Ccnb1, Becn1, Ska2, Rab24, Cep57l1, Kat5, Abraxas2, Cdca8, Sirt2, Spag5, Ndc80, Mad1l1, Spc25, Zfp207, Cep57,
Sgo1, Cenpc1, Champ1, Seh1l, Kat2b, Cdk1, Racgap1, Pmf1, Dsn1, Mapre1, Arhgap33os, Birc5, Cdc42, Wapl, Apc, Nuf2, Aurkb, Nek2, Ska1, Spc24, Ska3, Hnrnpu, Sirt1, Tex14, Rb1,
Cdt1, Incenp, Nsl1, Asb7, Snhg15
